Disease: Birt-Hogg-Dube syndrome
Species: Mus musculus
Database: Rat Genome Database disease ontology annotations
Description: A skin disease that is characterized by hair follicle hamartomas, kidney tumors, and spontaneous pneumothorax, has material basis in heterozygous mutation in the gene encoding folliculin (FLCN) on chromosome 17p11.
Identifier: DOID:0050676
Synonyms: BHD; Birt-Hogg-Dubé syndrome; fibrofolliculomas with trichodiscomas and acrochordons; Hornstein-Birt-Hogg-Dubé syndrome; Hornstein-Knickenberg syndrome; renal cystadenocarcinoma and nodular dermatofibrosis
Parent terms: is a autosomal dominant disease; is a skin disease; is a Hereditary Neoplastic Syndromes
Evidence codes: IAGP association of genotype and phenotype; ISO sequence orthology

Genes annotated directly (3):
- Flcn (folliculin): IAGP from MouseDO; ISO from OMIM; ISO from CTD PMID:12204536; 2 more
- Pkd2 (polycystin 2, transient receptor potential cation channel): ISO from ClinVar PMID:25741868
- Prdm10 (PR domain containing 10): ISO from OMIM
